Structure: foregut-midgut junction lumen
Species: Mus musculus
Database: Alliance of Genome Resources curated wild-type expression
Identifier: EMAPA:18386
Parent terms: part of foregut-midgut junction
Aspect: anatomical structure

Genes expressed here (5):
- Add3 (adducin 3): (TS23, RNA in situ) PMID:21267068
- Akr1c6 (aldo-keto reductase family 1, member C6): (TS23, RNA in situ) PMID:21267068
- Atp1b1 (ATPase, Na+/K+ transporting, beta 1 polypeptide): (TS23, RNA in situ) PMID:21267068
- Serpina1c (serine (or cysteine) peptidase inhibitor, clade A, member 1C): (TS23, RNA in situ) PMID:21267068
- Slc25a39 (solute carrier family 25, member 39): (TS23, RNA in situ) PMID:21267068
